GO term: ripoptosome assembly involved in necroptotic process
Species: Homo sapiens
Database: Gene Ontology annotations
Description: The aggregation, arrangement and bonding together of ripoptosome components leading to a necroptotic process.
Identifier: GO:1901026
Parent terms: is a ripoptosome assembly; part of necroptotic process
Aspect: biological process
Evidence codes: IEA electronic annotation; IMP mutant phenotype

Genes annotated directly (2):
- RIPK1 (receptor interacting serine/threonine kinase 1): involved in, IMP PMID:22817896; IEA
- RIPK3 (receptor interacting serine/threonine kinase 3): involved in, IMP PMID:22817896
